Organism: Caenorhabditis elegans
Source: Alliance of Genome Resources disease annotations
Evidence codes: IEA electronic annotation

Associated genes (1):
- unc-14 (RUN domain-containing protein): implicated via orthology, IEA based on RUSC2 (Hsa)

Disease: autosomal recessive intellectual developmental disorder 61
An autosomal recessive intellectual developmental disorder that has material basis in homozygous mutation in the RUN and SH3 domain containing 2 gene (RUSC2) on chromosome 9p13.
Identifier: DOID:0080239
Synonyms: Alwadei syndrome; autosomal recessive mental retardation 61; INTELLECTUAL DISABILITY, AUTOSOMAL RECESSIVE 61; MRT61
Parent terms: is a autosomal recessive intellectual developmental disorder
